Set: COLO 684
Species: Homo sapiens
Database: Enrichr library DepMap WG CRISPR Screens Sanger CellLines 2019
Set type: genes whose CRISPR knockout reduces the fitness of a cancer cell line
Resource: https://depmap.org/

Genes (517):
ABCB5, ABHD17A, ABLIM1, ACAD9, ACAP2, ACIN1, ACLY, ADAM32, ADH5, AGR3, AHSA1, AIFM1, ALDH9A1, ALOX5, AMPD1, AMY1B, ANKRD11, AP1S2, ARHGAP11A, ARHGAP11B, ARHGAP24, ARHGAP35, ARPC3, ASCL2, ATL2,
ATP5F1B, ATP5F1C, ATP5MGL, ATP5MJ, ATP5PB, ATP5PF, ATP5PO, AURKAIP1, AVPR1A, AZI2, BARD1, BCAP29, BNIP3, BOLA3, BRAF, BRAP, BRCA1, BRD8, BSG, BTAF1, BTBD7, BTF3, BTF3L4, BUD13, C1S,
CA5A, CCDC148, CCDC174, CCDC66, CCDC9, CCNB1, CCNE2, CCNYL1, CD86, CDAN1, CDCA5, CDK2, CELSR2, CENATAC, CENPT, CEP135, CEP192, CEP55, CFAP20, CFAP47, CFAP97D1, CHCHD1, CHCHD3, CIMIP1, CLTRN,
CMC1, CMC2, CNOT1, CNTNAP3B, COG1, COG3, COPS3, COQ2, COQ4, COX20, COX5B, COX6B1, COXFA4, CREBBP, CRIPT, CRLS1, CSTA, CYCS, CYP3A43, DAP, DCP2, DDX11, DDX17, DDX28, DDX55,
DEFB103A, DEFB105A, DEFB121, DEFB129, DHX33, DLK1, DNAAF10, DNAJA1, DNAJC19, DNM1L, DRD5, DROSHA, DYDC1, DYNC2LI1, E2F3, EAF1, EBLN1, EDC4, EEF1G, EHMT2, EIF2B1, EIF3H, EIF4E2, EIF4ENIF1, EOLA2,
ERCC4, ERI1, ETFRF1, EXOC1, EXOC2, EXOC7, FAM133A, FAM185A, FAR2, FBLIM1, FCER1A, FECH, FNBP4, FOLH1, GABARAP, GABPB1, GATB, GFER, GFM1, GLE1, GMNN, GOT2, GPI, GPRASP3, GPSM3,
GPX4, GTF2H2, GTF2H3, GTF2IRD2B, GTF3C4, H2AC12, H2BC17, H3C15, HAPLN2, HBS1L, HDAC1, HEPN1, HEXIM1, HGS, HIGD1A, HIKESHI, HK2, HMCN1, HNRNPA1, HNRNPM, HSPD1, HYDIN, ICE2, IFT52, INTS10,
INTS13, INTS14, INTS15, INTS5, ISCA1, ISCA2, ISY1-RAB43, ISYNA1, ITGAV, ITSN2, KANSL1, KCNJ9, KERA, KHSRP, KIF14, KIFBP, KLF16, KRT8, LAGE3, LCE3D, LCE5A, LDB1, LGI1, LHX4, LMO7DN,
LPCAT3, LPGAT1, LRPPRC, LTF, LYRM2, LYRM7, LZIC, MAD2L1BP, MAGED4, MAPK15, MAPKAP1, MARS2, MCTS1, ME1, MED12, MED19, MED29, MED8, METAP2, METTL17, MICOS10, MICOS13, MIMS1, MIX23, MIXL1,
MLLT3, MLST8, MPHOSPH8, MPV17L2, MRGBP, MRPL10, MRPL11, MRPL12, MRPL16, MRPL17, MRPL20, MRPL21, MRPL22, MRPL23, MRPL24, MRPL27, MRPL28, MRPL3, MRPL30, MRPL32, MRPL35, MRPL37, MRPL38, MRPL4, MRPL40,
MRPL41, MRPL43, MRPL44, MRPL45, MRPL46, MRPL47, MRPL48, MRPL50, MRPL55, MRPL57, MRPL9, MRPS11, MRPS12, MRPS16, MRPS18A, MRPS18C, MRPS2, MRPS22, MRPS24, MRPS25, MRPS26, MRPS27, MRPS30, MRPS31, MRPS33,
MRPS34, MRPS35, MRPS5, MRPS6, MRPS9, MSTO1, MTIF2, MTMR2, MTNAP1, MTPAP, MTRF1L, MVD, NAA25, NAA38, NACA, NARS2, NCK1, NCKAP5L, NDC1, NDUFA13, NDUFA6, NDUFA8, NDUFAB1, NDUFAF1, NDUFAF4,
NDUFAF5, NDUFB10, NDUFB7, NDUFC2, NDUFS8, NFATC2IP, NGRN, NHLRC3, NOA1, NOP2, NOP53, NOP9, NOTCH2NLA, NRBF2, NSMCE2, NSMCE3, NUCKS1, NUMA1, NUP188, NUP58, NXF2, NXPE1, NXT1, OGDH, OIP5,
OLA1, ORC5, OSBP, OTUD4, OTX2, OXA1L, PAGE2, PARP6, PAXBP1, PCBD2, PCMTD1, PDCD6IP, PDSS1, PELO, PFKM, PGAM1, PHGR1, PIGB, PIGY, PIK3CA, PIK3CB, PLA2G10, POLRMT, POT1, POU5F1,
PPAT, PPIE, PPIL1, PPP1CA, PPP1R14B, PPP1R15B, PPP1R26, PPP2R2B, PPP3CB, PRKACA, PRP4K, PSG11, PSMD8, PSTK, PTP4A1, RAB1A, RABL3, RAD52, RAD9B, RALA, RBM44, RCN2, RCOR1, REV3L, RFC1,
RGPD2, RMI1, RMND1, RNF11, ROMO1, RPAIN, RPL22L1, RPL36AL, RPP25L, RPS6KA4, RPUSD4, RRP8, RSPH9, RTEL1, RTL8C, RUMY4, SARS2, SASS6, SCAF1, SCAF11, SCARF1, SCG5, SCGB1C1, SDHD, SEC14L2,
SEC16A, SELENOK, SEPHS2, SFSWAP, SGCD, SKAP2, SKP2, SLC16A1, SLC19A2, SLC25A40, SLC2A1, SLC30A9, SLC31A1, SLIRP, SMCHD1, SMG7, SNAPIN, SNIP1, SNRPC, SOD2, SOX4, SPANXN3, SPEF2, SPOP, SRSF6,
STK3, STN1, SUB1, SUCLA2, SUGT1, SURF6, SUZ12, SVIP, TADA2A, TAF11, TAF13, TAF8, TAFAZZIN, TAMM41, TAS2R10, TAS2R46, TCEAL7, TCEAL9, TCERG1, TDRKH, TEFM, TELO2, TEX19, TFAM, TFB2M,
TFDP1, TGFBR1, THRAP3, TIMCC, TMEM68, TOMM20, TOR1AIP2, TPI1, TRA2B, TRAIP, TRAPPC13, TRIM48, TRIM61, TRIM72, TRMT11, TTC19, TTF1, TTF2, TUBG2, TUFM, TVP23C-CDRT4, TXNRD1, UBA6, UBAP2L, UBE2Q1,
UBE3D, UBXN4, UGGT2, UGT1A5, UQCR11, UQCRQ, USP12, USP15, VCX2, WAC, WARS2, WBP1, WDR83, WNT6, XPNPEP3, XRCC4, YARS2, YEATS2, YME1L1, YWHAE, YWHAZ, YY1, ZBED11, ZBTB41, ZC3H18,
ZCRB1, ZFP28, ZMAT5, ZNF141, ZNF212, ZNF43, ZNF431, ZNF486, ZNF501, ZNF585B, ZNF658, ZNF69, ZNF705D, ZNF705G, ZNHIT6, ZNRD2, ZRSR2
